dynorphin receptor activity
Macaca mulatta, Gene Ontology annotations

Combining with a dynorphin peptide, and transmitting the signal across the membrane by activating an associated G-protein. Dynorphin is any opioid peptide that is generated by cleavage of the precursor protein prodynorphin.

Identifier: GO:0038048
Parent terms: is a G protein-coupled opioid receptor activity; is a G protein-coupled peptide receptor activity
Aspect: molecular function
Evidence codes: IBA biological aspect of ancestor; IEA electronic annotation

Genes annotated directly (1):
- OPRK1 (opioid receptor kappa 1): enables, IBA; IEA
